microRNA set: Ube4b
Species: Mus musculus
Database: miEAA, miRTarBase mature

microRNAs (2):
mmu-miR-340-5p, mmu-miR-15a-5p
